# hydroxymethylbilane synthase activity

Organism: Rattus norvegicus
Source: Gene Ontology annotations
Aspect: molecular function
Evidence codes: IBA biological aspect of ancestor; IDA direct assay; IEA electronic annotation; IMP mutant phenotype; ISO sequence orthology

Catalysis of the reaction: H2O + 4 porphobilinogen = hydroxymethylbilane + 4 NH4.

Genes annotated directly (1):
- Hmbs (hydroxymethylbilane synthase): enables, IDA PMID:12127573; IDA PMID:1386052; IMP PMID:18760440; IDA PMID:3179323; 10 more

Identifier: GO:0004418
Parent terms: is a transferase activity, transferring alkyl or aryl (other than methyl) groups
